Transcription factor: MTERF3 (mitochondrial transcription termination factor 3)
Species: Homo sapiens
Database: ChEA3 tissue library, colon
Content: genes co-expressed with the factor in samples of this tissue

Co-expressed genes (300):
CCT8 GEMIN5 COIL CEP85 LTV1 POLR1E NME1 UTP18 EME1 POC5 RFC4 GRPEL1 EMC8 PPAT POLR3G EXOSC9 EXO1 POLR1B MND1 SUPT16H MCIDAS TTC4 METAP1D DRG1 PDCD11
LYAR CCT3 XRCC6 MCMBP POLR3H RPF2 ZBTB9 RAD54L RLIG1 CCT2 KPNA2 MCM10 ABHD10 MAD2L1 POP1 NAT10 TRMT10C USP10 SKA3 DDIAS MCM3 PMPCA MRPS27 WDR3 BUB1B
NUDCD1 PPID IPPK DCAF13 KARS1 RPA2 CDCA5 RCC1 RRP1B PRMT5 FEN1 NCAPG MCM4 CEP55 PRPF4 CDCA4 RRM1 PSMD11 CDK2 CCNE1 MCM5 FAM241B PRDX3 MAK16 BIRC5
GTPBP4 ABCF2 ARHGAP11A USP39 KNSTRN GINS2 PBK PAICS RPUSD2 DDX47 SF3A3 NUCLEOLIN ILF2 STIP1 LMNB2 SHCBP1 CDCA8 MCM6 NPM3 PA2G4 CDC6 XPO5 ZNF367 CHAF1A WDR76
MRM3 GEMIN4 HSP90AB1 DSN1 CDC7 MTHFD1L XRCC5 WDR75 RIOK1 TP73 ALKBH2 CDC25A H2AZ1 KIF2C KIF23 WDR43 FOXD4 NCAPH CCT7 RAN CCT6A SART3 UHRF1 MRTO4 CCNA2
NOP14 TRAP1 RRP9 MIS18A AGPAT5 FRMD5 PARP2 TFB1M NUP188 AADAT CACYBP ZBTB39 TEX30 SMN2 SMKR1 PINX1 CLSPN SLC39A6 MPHOSPH10 BUB1 NOP2 SSRP1 RBBP8 BUB3 MRPL58
NOC2L NOC3L UNG DHX37 KPNB1 ZC3HC1 LDHB CBX2 DDX21 MCTS2 PES1 TSR1 SLBP NEIL2 KDM1A RACGAP1 INTS14 TWNK NAA50 CNOT9 SNRPB2 NIFK DSCC1 PRC1 CDK1
PARP1 ALYREF ZMYND19 WNT10B TSSK5P ORC1 CDCA2 GLMN RUMY3 METAP2 SMG8 GCSH CCNB1 ARMC1 WDR4 WDR5 TAF2 EZH2 LYG1 PPIL1 WDHD1 MCM2 ZNF317 TPX2 PRIM1
SERBP1 TCP1 FANCI WDR53 ENTR1 RP11-598P20.3 TRIM37 PPP1R8 PLAC8L1 RUMY1 PGAM5 APTX HMGB2 EIF2S1 GART BLM HAUS6 RPA1 PRMT1 RUVBL2 FBXO45 PDCD2 CCNF WDCP NAA20
NUSAP1 PSMD12 C1QBP DEPDC1 CBX3 TAF5 CCDC59 PLAA AATF TUBGCP3 NOB1 RNASEH2A DNMT1 RAD23B SKIC8 KBTBD4 NT5C3B ZNF202 DNAJC9 ORC5 NEIL3 EPOP PIGW COX15 SLC25A32
RPP40 BYSL NOLC1 NUP93 PCGF6 RP11-155G14.5 MTNAP1 NCAPG2 CCDC137 UTP4 TIPIN GTPBP3 SAE1 CCT4 NAA15 POP7 RP11-21I4.3 SASS6 NCAPD3 EXTL2 CDC45 GNL2 PAK1IP1 AASDHPPT PSMG1
RFC3 EFTUD2 NXT1 C10orf88 TIMELESS ZFAND1 AIRIM RP11-530A18.1 IMP4 RASGEF1A VN1R42P POLR1F DEPDC1B ABCE1 AHSA1 TEDC2 MRPS23 RP11-381E24.1 SMYD5 PLK4 UTP15 RUMY4 ATP5MF-PTCD1 UMPS PPAN-P2RY11
